# NAD+ catabolic process

Organism: Saccharomyces cerevisiae S288C
Source: Gene Ontology annotations
Aspect: biological process
Evidence codes: IBA biological aspect of ancestor; IDA direct assay; IMP mutant phenotype; RCA reviewed computational analysis

The chemical reactions and pathways resulting in the breakdown of nicotinamide adenine dinucleotide (NAD+), a coenzyme that interconverts with its reduced form, NADH, in many redox and catabolic reactions.

Genes annotated directly (2):
- NPY1 (NAD(+) diphosphatase): involved in, IDA PMID:11361135; IBA; RCA
- SMN1 (Smn1p): involved in, IMP PMID:35123996; RCA

Identifier: GO:0019677
Synonyms: NAD (oxidized) catabolic process; NAD (oxidized) catabolism; NAD (reduced) catabolic process; NAD (reduced) catabolism; NAD breakdown; NAD catabolic process
Parent terms: is a purine nucleotide catabolic process; is a pyridine nucleotide catabolic process; is a NAD+ metabolic process
